Organism: Homo sapiens
Source: Enrichr library Rare Diseases AutoRIF ARCHS4 Predictions
Set type: genes associated with a disease
Resource: https://amp.pharm.mssm.edu/geneshot/

Genes (200):
GJB1, FGL1, BAAT, ANGPTL3, ALDH4A1, PROZ, SLCO1B1, FETUB, MLXIPL, SARDH, ACOT12, GCGR, C8G, ARG1, MST1P2, APCS, FGG, RBP4, ABCG8, C9, TMPRSS6, IGFALS, PCK1, TAT, GLTPD2,
BHMT2, ANG, PROC, ITIH3, ARHGEF10L, SERPIND1, ITIH1, SLC38A3, AFM, CYP4F2, UGT1A4, C6, UROC1, C4BPA, F12, CFHR2, F2, DMGDH, ACSM2B, G6PC1, NR1I2, ACSL1, FGB, ACSM5, AMDHD1,
RGN, ITIH4, A1CF, C8A, MBL2, FCN2, HPD, PON1, F5, SLC22A1, SERPINF2, RP5-966M1.6, PC, SHMT1, MTND4P20, ABCB11, AOX1, HAO1, CFHR1, UGT1A3, C2, HPX, C5, ACSM2A, RP4-608O15.3,
CYP4F3, PLGLB2, F11, PCK2, GLYATL1, APOC2, APOA5, CFB, RBP5, GCKR, ASGR1, C4A, HSD17B6, EHHADH, CYP4A11, ASGR2, SDS, C3, HPN, ORM1, ADH4, HAO2, APOH, PGLYRP2, SERPINA10,
CFHR5, ADH1A, GNMT, CYP2E1, APOC4, GLYCTK, AMBP, SLC2A2, GBP7, TM4SF5, IGF2R, KLKB1, ABCB4, TMEM176A, APOF, AGXT2, RDH16, ALDH1L1, CPB2, SERPINA4, ETNK2, PAH, PRODH2, MASP2, UGT2B10,
F7, ACOX2, C3P1, F13B, VTN, MTARC2, GATM, INHBC, APOC3, AADAC, CYP2D6, C4B, CFHR3, FGA, ORM2, MST1, UGT2B15, GC, HRG, C8B, MAT1A, PLG, ABCC6, APOC1, AGXT,
PLA2G12B, ENTPD5, CFHR4, SERPINA11, APOC4-APOC2, CYP4A22, CPN2, GLYAT, GYS2, PIPOX, HP, CYP2A6, UGT2B7, UGT2B4, HGD, DPYS, FMO3, BHMT, HPR, MST1L, SLC10A1, SAA4, SERPINC1, SERPINA1, SERPINA7,
CYP2C8, F9, ABCG5, LRG1, ADH6, SEC16B, SLC17A1, UGT1A9, HGFAC, TF, ACMSD, HABP2, CYP8B1, SLC28A1, SLC25A47, FTCD, SLC22A7, LPA, AKR1C4, CYP2C9, KNG1, ALB, OTC, TDO2, NAT2

Gene list: Primary hyperoxaluria type 1
